# Hes6 (hairy and enhancer of split 6)

Organism: Mus musculus
Source: DoRothEA, low-confidence levels D and E
Confidence scale: A (highest, curated) to E (lowest, predicted from motifs or co-expression)

Confidence E, negative mode of regulation (1):
Ascl1

Confidence E, positive mode of regulation (196):
1110065P20Rik, 1810055G02Rik, 2610028H24Rik, Aacs, Acly, Adap1, Alg1, Ankrd9, Antkmt, Arhgef40, Arpc1b, Atad3a, Atp13a2, Atp5f1d, Atp5mf, Aurkaip1, Bbln, Bcar1, Bckdk, Bcl2l12, Bcr, Bhlhe40, Bop1, Btbd6, Cacfd1,
Ccdc107, Ccdc124, Ccdc85b, Ccne1, Ccnq, Cd320, Cdk2ap1, Cdr2l, Cib1, Cisd3, Clta, Cltb, Cox17, Creb3, Creld2, Csnk1g2, Ctxn1, Dgat1, Dmpk, Dohh, Dtymk, E2f4, Efhd2, Eif6, Elovl6,
Epn1, Erfe, Exoc4, Fads2, Fam53b, Fbxl15, Fbxw9, Gadd45gip1, Gas2l1, Gpr137, H2ax, Hmbs, Hmg20b, Hmga1, Hmga1b, Homer3, Hpcal1, Hspbp1, Htr1a, Ifrd2, Isoc2a, Isoc2b, Itpk1, Jtb, Kcnh3,
Lage3, Lrfn4, Lrrc45, Lrrc73, Lsm10, Lsm4, Lsm7, Mars1, Mbd3, Mcrip1, Mcrip2, Metrn, Micos10, Mien1, Mllt1, Mlst8, Mmp17, Mpc2, Mpg, Mrpl12, Mrpl14, Mrpl52, Mrps12, Mrps15, Mrps34,
Mtln, Mydgf, Naa10, Naa38, Nat14, Ncbp2as2, Ndufab1, Ndufb2, Ndufs6, Ndufs8, Nkd2, Nr2f6, Nsmf, Nubp2, Nutf2, Nutf2-ps1, Pard6a, Pgp, Phpt1, Pin1, Pin1rt1, Pitpnm1, Plppr2, Pold2, Pole4,
Polr2e, Polr2j, Ppp1r14b, Ppp1r16a, Ppp2r5b, Praf2, Prelid1, Psat1, Psmd9, Puf60, Pwwp2b, Rabac1, Rabif, Ramp1, Rara, Repin1, Rexo2, Rhoc, Rnaseh2c, Rps19bp1, Scx, Sdf2l1, Sec61b, Selenos, Serf2,
Shkbp1, Slc22a4, Slc25a11, Slc2a6, Slc39a3, Slc52a2, Slirp, Slx9, Snapc2, Snf8, Spata2l, Spg21, Ssbp4, Ssna1, St6galnac4, Stk32c, Tent5b, Thop1, Timm13, Tkt, Tmem147, Tmub1, Tpgs1, Traf2, Trmt61a,
Tssc4, Tusc2, Txnl4a, Ube2f, Ube2j2, Ube2s, Uqcc3, Urm1, Vps4b, Wiz, Yif1a, Yif1b, Yju2, Zfand2a, Zfp428, Zfp511, Zfp628, Zfp688, Zfp768, Zfp787, Znrd2
